KRBA2 (Homo sapiens): relations recorded in curated interaction databases

KRBA2 interacts with BCAR1 (IntAct) [PMID 28007913]; CRBN (BioGRID) [PMID 26990986]; CYLD (BioGRID) [PMID 27591049]; HDAC7 (IntAct/BioGRID) [PMID 32296183]; HNRNPU (BioGRID) [PMID 26496610]; MCM2 (BioGRID) [PMID 25963833]; SCAND3 (BioGRID) [PMID 33961781]; TP53 (BioGRID) [PMID 32807901].